Organism: Mus musculus
Source: MSigDB 2026.2.Mm, Mammalian Phenotype Ontology

Members (20):
- Bcl2l11 (BCL2 like 11)
- C1qa (complement component 1, q subcomponent, alpha polypeptide)
- C3 (complement component 3)
- Ccr1 (C-C motif chemokine receptor 1)
- Cd151 (CD151 antigen)
- Cd1d1 (CD1d1 antigen)
- Col4a3 (collagen, type IV, alpha 3)
- Col4a4 (collagen, type IV, alpha 4)
- Fas (Fas cell surface death receptor)
- Fasl (Fas ligand)
- Gas6 (growth arrest specific 6)
- Hmox1 (heme oxygenase 1)
- Kit (Kit proto-oncogene receptor tyrosine kinase)
- Magi2 (membrane associated guanylate kinase, WW and PDZ domain containing 2)
- Ncf2 (neutrophil cytosolic factor 2)
- Nfe2l2 (nuclear factor, erythroid derived 2, like 2)
- Nphs2 (nephrosis 2, podocin)
- Serpine1 (serine (or cysteine) peptidase inhibitor, clade E, member 1)
- Tnfrsf13b (tumor necrosis factor receptor superfamily, member 13b)
- Wt1 (WT1 transcription factor)

Set: MP_GLOMERULAR_CRESCENT
formation of a crescent-shaped (semi-lunar) glomerular lesion corresponding to extracapillary proliferation of Bowman's capsular epithelium and acquiring a fibroblast-like spindled morphology, possibly stimulated by release of fibrinogen from a ruptured glomerular basement membrane; epithelial crescents occur in aggressive forms of glomerulonephritis, may be accompanied by collagen and fibrin deposition and/or monocyte and macrophage proliferation, may protrude into Bowman's space, and ultimately compress and destroy the glomerular tuft
Exact source: MP:0011506
